microRNA set: FOXK1
Species: Homo sapiens
Database: miEAA, NPInter mature

microRNAs (9):
hsa-miR-149-3p, hsa-miR-1229-3p, hsa-miR-6884-5p, hsa-miR-758-3p, hsa-miR-577, hsa-miR-3133, hsa-miR-485-3p, hsa-miR-15b-5p, hsa-miR-615-3p
